Organism: Mus musculus
Source: DIANA-TarBase v9

Targets supported by HITS-CLIP (2):
Fosl2, Zfyve26

microRNA: mmu-miR-9769-5p
